Organism: Canis lupus familiaris
Source: Gene Ontology annotations
Aspect: cellular component
Evidence codes: IBA biological aspect of ancestor; IEA electronic annotation; ISS sequence or structural similarity

Genes annotated directly (5):
- CANX (calnexin): located in, IEA; ISS
- MFSD12 (major facilitator superfamily domain containing 12): located in, IEA; ISS
- RAB7A (RAB7A, member RAS oncogene family): located in, ISS; IEA
- SLC45A2 (solute carrier family 45 member 2): is active in, IBA | located in, IEA
- TYR (tyrosinase): located in, IEA; ISS

Genes annotated directly: located in, IEA (14):
- ABCB6 (ATP binding cassette subfamily B member 6)
- ATP7A (ATPase copper transporting alpha)
- BACE2 (beta-secretase 2)
- CTNS (cystinosin, lysosomal cystine transporter)
- DCT (dopachrome tautomerase)
- DTNBP1 (dystrobrevin binding protein 1)
- GPR143 (G protein-coupled receptor 143)
- MREG (melanoregulin)
- OCA2 (OCA2 melanosomal transmembrane protein)
- PMEL (premelanosome protein)
- RAB32 (RAB32, member RAS oncogene family)
- TH (tyrosine hydroxylase)
- TPCN2 (two pore segment channel 2)
- TYRP1 (tyrosinase related protein 1)

GO term: melanosome membrane
The lipid bilayer surrounding a melanosome.
Identifier: GO:0033162
Parent terms: is a pigment granule membrane; part of melanosome; part of chitosome
